# propionyl-CoA C2-trimethyltridecanoyltransferase activity

Organism: Rattus norvegicus
Source: Gene Ontology annotations
Aspect: molecular function
Evidence codes: IDA direct assay; IEA electronic annotation; ISO sequence orthology

Catalysis of the reaction: 4,8,12-trimethyltridecanoyl-CoA + propanoyl-CoA = 3-oxopristanoyl-CoA + CoA.

Genes annotated directly (1):
- Scp2 (sterol carrier protein 2): enables, IDA PMID:9245689; IEA; ISO

Identifier: GO:0050632
Synonyms: propionyl-CoA C(2)-trimethyltridecanoyltransferase activity
Parent terms: is a acyltransferase activity, transferring groups other than amino-acyl groups
